ZSCAN1 (zinc finger and SCAN domain containing 1)
Homo sapiens, ChEA3 tissue library, heart

Content: genes co-expressed with the factor in samples of this tissue

Co-expressed genes (300):
TBX2, C1QTNF4, NKX2-5, GJA3, IRX1, LRRN4, WNT2, IRX4, EPHB3, IRX2-DT, PRRT4, CENPVL3, GRIA4, MAGEF1, ADGRG7, TRPC3, CPS1, RTN4RL1, NKX2-6, IRX2, AMH, MMP15, NEURL2, WFIKKN1, TLE6,
BAMBI, RIMS3, TBX10, ADGRB2, PSAPL1, ID4, BMP2, MAGED2, OBSL1, HCN4, BNIP3, GATA5, FAM201B, PLD3, SREBF2, DOK4, SMTNL2, LBH, CNTN5, SMAD6, SORCS1, PGAM1, DHRS13, PCDHB8, EXTL3,
ERBB2, IL17D, RP11-262H14.5, DACT1, FGF16, RP1-161N10.1, RP11-544M22.13, VCAM1, TPI1, PCDHAC1, KLHL14, MAN1C1, USH1G, KCNH7, ARHGAP45, PIGQ, DKKL1, KIF26B, WDR86, PFKP, SPSB4, ATP1A1, RXRG, PTH1R, MSX2,
CCDC60, MCRIP2P1, TNNI1, FAM171A2, ARTN, SHROOM2, ABCA7, FBN2, PLPPR3, RSPH14, TSPAN15, KIAA0319, ALDOA, IGFALS, SEPTIN12, ANKRD16, CREM, MIR1915HG, GATA4, NT5C3B, NRXN1, ZNF837, RP11-1348G14.6, PAQR6, CACNG6,
KIF26A, COL18A1, ADRA2B, GAL3ST3, PNMA8B, PCDHA2, LRFN1, SC5D, SLC26A11, MIF, PBX4, MEIS2, KNDC1, MDK, WNT11, TAFA4, AKAP8L, CACNA1D, ZNRF3, FBXO46, TSTD1, NISCH, JPH3, AP000344.4, BEX2,
BBLN, ICAM4, ANKRD63, NDN, BBS1, EGFEM1P, PNMA8A, EPHA8, PEMT, REEP6, USP11, PTH2, WDR6, PCDHA11, PDK3, BRAT1, LRRN3, PAGR1, LYZL4, KCNN1, ID3, PCDHB2, BEX4, PRXL2B, COL11A2,
ENO1, DEAF1, FRAT1, C9orf50, WNT5B, RADIL, ARHGAP39, SPATA25, IFT140, TMEM132A, OGDHL, PCDHAC2, DHX30, IGSF3, NTN3, NRSN2, BEX3, NAT14, SDK2, IRF2BPL, MVB12B, DERL3, EZR, BMP7, IL25,
REPIN1, EPPK1, ADCK5, NAP1L3, APBB1, SLC30A3, UNC5CL, CENPVL1, RP11-141O19.1, PTOV1, PCDHA10, VWDE, PRMT6, CCDC8, USP22, AF131216.1, COL22A1, SORCS3, SH3GL3, PCSK4, B4GAT1, RPS27P25, PCDHB15, AKAP17A, CRABP2,
PRDM16, TSPOAP1, ASTN1, SAMD10, SEMA6D, POTEE, PDK1, ALDH4A1, SRCIN1, LRRC75B, CACNA1G, RAVER1, NAA40, MGAT3, ZNF775, ALK, XKRX, PGK1, SLC34A3, C1orf159, PRDX2, ALOX12B, RHPN1, AMHR2, TMEM161A,
ATP6V1G2, UNC5B, CORO7-PAM16, TMEM221, TMEM9, PDXP, SLIT1, TAF6L, NR2F6, FGFBP3, ALKBH5, SMARCA4, PYGO2, RHBDD2, OTOGL, EGLN1P1, SMIM45, CDK16, PCDHA8, PPP1R26, ITM2C, GLTPD2, LTBP1, SMO, SEPTIN9,
CYTH2, ARHGEF4, ACP3, ZNF503, PPP2R1A, HDAC6, RP11-120I21.3, FAAP100, CTB-60B18.23, WDR18, GAS2L1P2, RP11-561C5.4, MYH6, MEGF8, PCDHA14, ZSWIM5, MATCAP1, OTUB1, TRAPPC6A, CCDC102A, H1-10, STX16-NPEPL1, SCRIB, CDH3, AC009133.22,
EXOC7, UNCX, GPS1, GDF1, ODAM, TMEM129, EHMT2, KLHDC3, CAMSAP3, SIX5, RASSF5, SHD, CACHD1, HID1, MAGEL2, GNRHR2P1, COL13A1, BIK, HDAC5, GAPDHP21, SOX12, GPI, TBX3, B4GALNT4, KDM5C
